Gene set: MP_ABNORMAL_SEMICIRCULAR_CANAL_AMPULLA_MORPHOLOGY
Species: Mus musculus
Database: MSigDB 2026.2.Mm, Mammalian Phenotype Ontology
Description: any structural anomaly of the spherical enlargement at the base of each semicircular canal where they connect with the utricle, containing the crista ampullaris which detects movement of the fluid within the canals
Exact source: MP:0008488

Members (32):
- Tbx10 (T-box 10)
- Six1 (sine oculis-related homeobox 1)
- Espn (espin)
- Naglu (alpha-N-acetylglucosaminidase (Sanfilippo disease IIIB))
- Tbx1 (T-box 1)
- Kcne1 (potassium voltage-gated channel, Isk-related subfamily, member 1)
- Pax2 (paired box 2)
- Hmx2 (H6 homeobox 2)
- Chd7 (chromodomain helicase DNA binding protein 7)
- Otog (otogelin)
- Slitrk6 (SLIT and NTRK-like family, member 6)
- Mcoln3 (mucolipin 3)
- Lmo4 (LIM domain only 4)
- Pou4f3 (POU domain, class 4, transcription factor 3)
- Fgf10 (fibroblast growth factor 10)
- Eya1 (EYA transcriptional coactivator and phosphatase 1)
- Slc12a2 (solute carrier family 12, member 2)
- Hmx3 (H6 homeobox 3)
- Ntrk2 (neurotrophic tyrosine kinase, receptor, type 2)
- Zeb1 (zinc finger E-box binding homeobox 1)
- Cacng2 (calcium channel, voltage-dependent, gamma subunit 2)
- Slc26a4 (solute carrier family 26, member 4)
- Dlx5 (distal-less homeobox 5)
- Bdnf (brain derived neurotrophic factor)
- Hoxa1 (homeobox A1)
- Kcnj10 (potassium inwardly-rectifying channel, subfamily J, member 10)
- Srrm4 (serine/arginine repetitive matrix 4)
- Gbx2 (gastrulation brain homeobox 2)
- Grxcr1 (glutaredoxin, cysteine rich 1)
- Jag1 (jagged 1)
- Kcnq1 (potassium voltage-gated channel, subfamily Q, member 1)
- Myo6 (myosin VI)
